LysG iModulon
Mycobacterium tuberculosis H37Rv, iModulonDB, dataset modulome

Regulator: lysG
Function: Transcription factor that controls the expression of LysE and requires lysine or histidine for activation 
Category: Amino Acids
Overlap with the known regulon: precision 6%, recall 100%
Method: independent component analysis of an RNA expression compendium
Expression variance explained: 0.59%

Member genes:
- Rv0081: HTH-type transcriptional regulator [Transcription]
- Rv0082: oxidoreductase [Energy production and conversion]
- Rv0083: oxidoreductase [Energy production and conversion]
- hycD (Rv0084): formate hydrogenlyase HycD [Energy production and conversion]
- hycP (Rv0085): hydrogenase HycP [Energy production and conversion]
- hycQ (Rv0086): hydrogenase HycQ [Energy production and conversion]
- hycE (Rv0087): formate hydrogenase HycE [Energy production and conversion]
